Phenotype: posterior lateral line neuromast
Organism: Danio rerio
Source: ZFIN single-gene phenotypes, by affected structure or process
Aspect: zebrafish anatomy
Neuromast that is part of the posterior lateral line. (Also see Anatomical Atlas entry for lateral line by T. Whitfield.)
Identifier: ZFA:0000940
Synonyms: neuromast posterior; neuromasts posterior
Parent terms: is a neuromast; part of posterior lateral line
Child terms with annotated genes: dorsal-ventral polarized posterior lateral line neuromast (5); anterior-posterior polarized posterior lateral line neuromast (4)

Genes whose perturbation gives this phenotype (88):
- cobl (cordon-bleu WH2 repeat protein): (decreased amount) AB + MO3-cobl ZDB-PUB-121206-35; (has fewer parts of type neuromast kinocilium) AB + MO3-cobl ZDB-PUB-121206-35; (kinocilium decreased length) AB + MO3-cobl ZDB-PUB-121206-35; 2 more
- ildr1b (immunoglobulin like domain containing receptor 1b): (decreased amount) zf551Tg + MO1-ildr1b ZDB-PUB-140706-15; (decreased amount) AB + MO1-ildr1b ZDB-PUB-140706-15; (decreased amount) AB + MO2-ildr1b ZDB-PUB-140706-15; 1 more
- itchb (itchy E3 ubiquitin protein ligase b): (decreased amount) zf106Tg + MO2-itchb + MO4-tp53 ZDB-PUB-141105-1
- dync1h1 (dynein, cytoplasmic 1, heavy chain 1): (axon terminus swollen) dync1h1<mw20/mw20>; nl1Tg ZDB-PUB-170418-3; (axon terminus has extra parts of type posterior lateral line neuromast mitochondrion) dync1h1<mw20/mw20>; nl1Tg ZDB-PUB-170418-3
- casr (calcium sensing receptor): (stereocilium decreased amount) AB + MO2-casr ZDB-PUB-180615-9; (basolateral plasma membrane decreased amount) AB + MO2-casr ZDB-PUB-180615-9; (stereocilium decreased amount) AB + MO3-casr ZDB-PUB-180615-9; 1 more
- atoh1a (atonal bHLH transcription factor 1a): (decreased amount) WT + MO2-atoh1a ZDB-PUB-060517-7; (decreased amount) WT + MO4-atoh1a ZDB-PUB-180821-3; (decreased amount) zf106Tg + MO4-atoh1a ZDB-PUB-180821-3; 1 more
- rgs18 (regulator of G protein signaling 18): (decreased amount) AB + MO1-rgs18 ZDB-PUB-120207-16; (decreased amount) AB + MO3-rgs18 ZDB-PUB-120207-16
- atp1b2b (ATPase Na+/K+ transporting subunit beta 2b): (neuromast hair cell decreased amount) AB + MO3-atp1b2b ZDB-PUB-080922-14; (neuromast hair cell decreased amount) AB + MO4-atp1b2b ZDB-PUB-080922-14
- cxcr4b (C-X-C motif chemokine receptor 4b): (decreased amount) WT + MO6-cxcr4b ZDB-PUB-101201-54; (decreased amount) WT + MO1-cxcr4b ZDB-PUB-101201-54
- ackr3b (atypical chemokine receptor 3b): (decreased amount) WT + MO6-ackr3b ZDB-PUB-101201-54; (decreased amount) AB + MO9-ackr3b ZDB-PUB-190604-15
- rer1 (retention in endoplasmic reticulum sorting receptor 1): (hair cell decreased amount) sqet4Et + MO2-rer1 ZDB-PUB-130403-6
- wnt5b (wingless-type MMTV integration site family, member 5b): (decreased amount) AB + MO1-wnt5b ZDB-PUB-120207-16
- cav1 (caveolin 1): (decreased amount) WT + MO1-cav1 ZDB-PUB-070625-10; (decreased amount) WT + MO3-cav1 ZDB-PUB-070625-10; (neuromast hair cell decreased amount) WT + MO3-cav1 ZDB-PUB-070625-10
- tmc2b (transmembrane channel-like 2b): (detection of mechanical stimulus involved in sensory perception of sound decreased occurrence) tmc2b<cwr8/cwr8> ZDB-PUB-171223-3
- actr10 (actin related protein 10): (axon terminus swollen) actr10<nl15/nl15>; nl1Tg ZDB-PUB-170418-3; (axon terminus increased amount) actr10<nl15/nl15>; nl1Tg ZDB-PUB-170418-3; (axon terminus has extra parts of type posterior lateral line neuromast mitochondrion) actr10<nl15/nl15> ZDB-PUB-170418-3; 1 more
- hdac3 (histone deacetylase 3): (position) zf551Tg + MO1-hdac3 ZDB-PUB-150924-6; (decreased amount) zf551Tg + MO1-hdac3 + MO4-tp53 ZDB-PUB-150924-6; (decreased amount) zf551Tg + MO1-hdac3 ZDB-PUB-150924-6; 1 more
- cdh23 (cadherin related 23): (detection of mechanical stimulus involved in sensory perception of sound decreased process quality) cdh23<tj264/tj264> ZDB-PUB-171223-3
- prps1a (phosphoribosyl pyrophosphate synthetase 1A): (has fewer parts of type neuromast hair cell) prps1a<la015591Tg/la015591Tg> ZDB-PUB-180607-7
- abhd12 (abhydrolase domain containing 12, lysophospholipase): (decreased amount) s356tTg + MO3-abhd12 ZDB-PUB-161129-6
- hmx3a (H6 family homeobox 3a): (decreased amount) AB + MO1-hmx3a ZDB-PUB-100105-36; (decreased amount) AB + MO2-hmx3a ZDB-PUB-100105-36
- smad5 (SMAD family member 5): (decreased amount) zf106Tg + MO1-smad5 + MO5-tp53 ZDB-PUB-150122-10; (far from posterior lateral line neuromast) zf106Tg + MO1-smad5 ZDB-PUB-150122-10; (decreased amount) zf106Tg + MO1-smad5 ZDB-PUB-150122-10; 1 more
- clrn1 (clarin 1): (decreased amount) AB + MO1-clrn1 + MO2-clrn1 + MO3-clrn1 ZDB-PUB-141105-6; (detection of mechanical stimulus involved in sensory perception of sound decreased process quality) clrn1<cwr1003/cwr1003> ZDB-PUB-190518-5
- neurod1 (neuronal differentiation 1): (decreased amount) WT + MO1-neurod1 ZDB-PUB-060517-7
- socs3a (suppressor of cytokine signaling 3a): (decreased amount) WT + MO4-socs3a ZDB-PUB-120807-33; (decreased amount) WT + MO3-socs3a ZDB-PUB-120807-33
- hdac1 (histone deacetylase 1): (has fewer parts of type neuromast hair cell) hdac1<zf2150/zf2150> ZDB-PUB-180607-7; (neuromast hair cell decreased amount) hdac1<zf2150/zf2150> ZDB-PUB-180607-7
- mib1 (MIB E3 ubiquitin protein ligase 1): (cell projection direction) mib1<ta52b/ta52b>; chi4Tg; nkhspGFF15ATg ZDB-PUB-171029-6
- etf1b (eukaryotic translation termination factor 1b): (has fewer parts of type neuromast hair cell) etf1b<la029646Tg/la029646Tg> ZDB-PUB-180607-7
- wnk1b (WNK lysine deficient protein kinase 1b): (has fewer parts of type neuromast hair cell) zf106Tg + MO1-wnk1b ZDB-PUB-130118-5; (has fewer parts of type neuromast hair cell) WT + MO1-wnk1b ZDB-PUB-130118-5; (has fewer parts of type neuromast hair cell) mi2Tg + MO3-wnk1b ZDB-PUB-130118-5; 4 more
- unm_t30443: (absent) unm_t30443<t30443> (TU) ZDB-PUB-060606-1
- eya4 (EYA transcriptional coactivator and phosphatase 4): (decreased amount) AB + MO1-eya4 ZDB-PUB-080922-14; (neuromast hair cell decreased amount) AB + MO1-eya4 ZDB-PUB-080922-14; (decreased amount) AB + MO2-eya4 ZDB-PUB-080922-14; 1 more
- s1pr2 (sphingosine-1-phosphate receptor 2): (decreased size) WT + MO1-s1pr2 ZDB-PUB-131122-15
- pacsin1b (protein kinase C and casein kinase substrate in neurons 1b): (kinocilium decreased length) AB + MO2-pacsin1b ZDB-PUB-121206-35; (has fewer parts of type neuromast kinocilium) AB + MO2-pacsin1b ZDB-PUB-121206-35; (stereocilium decreased length) AB + MO2-pacsin1b ZDB-PUB-121206-35; 5 more
- kif3b (kinesin family member 3B): (cilium absent) kif3b<jj203/jj203> ZDB-PUB-120207-18; (cilium decreased amount) WT + MO3-kif3b + MO4-kif3b ZDB-PUB-120207-18; (cilium decreased length) WT + MO3-kif3b + MO4-kif3b ZDB-PUB-120207-18
- tnfrsf19 (tumor necrosis factor receptor superfamily, member 19): (decreased amount) WT + MO3-tnfrsf19 ZDB-PUB-140321-56
- prnprs3 (prion protein, related sequence 3): (mislocalised) prnprs3<ua5001/ua5001> (AB) ZDB-PUB-141202-5; (has fewer parts of type neuromast hair cell) s356tTg + MO5-prnprs3 ZDB-PUB-141202-5; (mislocalised) WT + MO4-tp53 + MO5-prnprs3 ZDB-PUB-141202-5; 1 more
- snrnp48 (small nuclear ribonucleoprotein 48 (U11/U12)): (has fewer parts of type neuromast hair cell) snrnp48<hg100/hg100> ZDB-PUB-180607-7
- rtn4rl2a (reticulon 4 receptor-like 2 a): (decreased amount) WT + MO1-rtn4rl2a ZDB-PUB-140321-56
- mcm7 (minichromosome maintenance complex component 7): (has fewer parts of type neuromast hair cell) mcm7<la010422Tg/la010422Tg> ZDB-PUB-180607-7
- eya1 (EYA transcriptional coactivator and phosphatase 1): (decreased amount) eya1<tp85b/tp85b> ZDB-PUB-970210-20; (posterior-most region absent) eya1<tp85b/tp85b> ZDB-PUB-970210-20; (decreased amount) eya1<tm90b/tm90b> ZDB-PUB-970210-20; 3 more
- gria2a (glutamate ionotropic receptor AMPA type subunit 2a): (decreased amount) WT + MO1-gria2a + MO4-tp53 ZDB-PUB-140514-8; (decreased amount) WT + MO1-gria2a ZDB-PUB-140514-8
- anos1a (anosmin 1a): (malformed) WT + MO2-anos1a ZDB-PUB-080701-1; (decreased amount) WT + MO2-anos1a ZDB-PUB-080701-1
- ngfrb (nerve growth factor receptor b): (decreased amount) WT + MO1-ngfrb ZDB-PUB-140321-56
- tmie (transmembrane inner ear): (stereocilium bundle decreased functionality) tmie<ru1000/ru1000> (TU) ZDB-PUB-190207-10; (stereocilia tip link absent) tmie<ru1000/ru1000> ZDB-PUB-091204-26; (kinocilium decreased length) tmie<ru1000/ru1000> ZDB-PUB-091204-26; 4 more
- tgfb1a (transforming growth factor, beta 1a): (decreased amount) tgfb1a<tsu5td/tsu5td> ZDB-PUB-150122-10; (decreased amount) zf106Tg + MO4-tgfb1a ZDB-PUB-150122-10; (decreased amount) zf106Tg + MO3-tgfb1a ZDB-PUB-150122-10; 9 more
- dusp14 (dual specificity phosphatase 14): (decreased amount) AB + MO1-dusp14 ZDB-PUB-220412-8
- sec61a1a (SEC61 translocon subunit alpha 1a): (has fewer parts of type neuromast hair cell) sec61a1a<la011479Tg/la011479Tg> ZDB-PUB-180607-7
- tcf15 (transcription factor 15): (mislocalised) tcf15<stl159/stl159>; zf148Tg ZDB-PUB-220714-5
- itgb1b (integrin subunit beta 1b): (actin filament polymerization increased rate) itgb1b<sk110/sk110> ZDB-PUB-220216-26; (regulation of cell motility decreased process quality) itgb1b<sk110/sk110> ZDB-PUB-220216-26
- kif15 (kinesin family member 15): (decreased amount) zf106Tg + MO2-kif15 ZDB-PUB-220405-11
- kars1 (lysyl-tRNA synthetase 1): (has fewer parts of type neuromast hair cell) kars1<omf1/omf1> (NHGRI-1) ZDB-PUB-210629-14
- unm_t30170: (decreased amount) unm_t30170<t30170> (TU) ZDB-PUB-060606-1
- klf17 (KLF transcription factor 17): (mislocalised posteriorly) klf17<uy23/uy23> ZDB-PUB-190929-3; (mislocalised posteriorly) klf17<uy21/uy21> ZDB-PUB-190929-3; (decreased amount) klf17<uy21/uy21> ZDB-PUB-190929-3; 3 more
- gpr156 (G protein-coupled receptor 156): (posterior lateral line neuromast hair cell morphogenesis decreased process quality) gpr156<idc15/idc15> ZDB-PUB-210519-24; (posterior lateral line neuromast hair cell morphogenesis decreased process quality) gpr156<sa34566/sa34566> ZDB-PUB-210519-24; (detection of mechanical stimulus involved in sensory perception decreased process quality) gpr156<sa34566/sa34566>; idc1Tg ZDB-PUB-210519-24
- slc12a5b (solute carrier family 12 member 5b): (decreased amount) WT + MO1-slc12a5b ZDB-PUB-130118-5; (has fewer parts of type neuromast hair cell) WT + MO1-slc12a5b ZDB-PUB-130118-5
- rps20 (ribosomal protein S20): (has fewer parts of type neuromast hair cell) rps20<la029651Tg/la029651Tg> ZDB-PUB-180607-7
- hmx2 (H6 family homeobox 2): (decreased amount) AB + MO1-hmx2 ZDB-PUB-100105-36; (decreased amount) AB + MO2-hmx2 ZDB-PUB-100105-36
- yap1 (Yes1 associated transcriptional regulator): (decreased amount) sqet4Et + MO4-tp53 + MO5-yap1 ZDB-PUB-140513-403
- lef1 (lymphoid enhancer binding factor 1): (decreased amount) lef1<u767/u767> ZDB-PUB-111007-2; (mislocalised anteriorly) zf106Tg + MO4-lef1 ZDB-PUB-110901-9; (decreased amount) zf106Tg + MO3-lef1 ZDB-PUB-111007-2; 5 more
- rtn4a (reticulon 4a): (decreased amount) WT + MO7-rtn4a ZDB-PUB-140321-56
- prox1a (prospero homeobox 1a): (decreased amount) WT + MO1-prox1a ZDB-PUB-091215-19
- snrnp25 (small nuclear ribonucleoprotein 25): (has fewer parts of type neuromast hair cell) snrnp25<hg99/hg99> ZDB-PUB-180607-7
- nrg1 (neuregulin 1): (increased amount) nrg1<z26/z26> ZDB-PUB-111019-16
- loxhd1b (lipoxygenase homology PLAT domains 1b): (neuromast hair cell decreased amount) AB + MO1-loxhd1b ZDB-PUB-221213-12; (neuromast support cell decreased amount) AB + MO1-loxhd1b ZDB-PUB-221213-12
- cd9b (CD9 molecule b): (decreased amount) zf106Tg + MO1-cd9b ZDB-PUB-101222-2
- neurog1 (neurogenin 1): (innervation decreased occurrence) TU + MO2-neurog1 ZDB-PUB-170124-4; (has fewer parts of type neuromast hair cell synaptic ribbon) neurog1<hi1059Tg/hi1059Tg>; w61Tg/w61Tg ZDB-PUB-160423-3; (quality) neurog1<hi1059Tg> ZDB-PUB-060503-2
- eif4a1a (eukaryotic translation initiation factor 4A1A): (has fewer parts of type neuromast hair cell) eif4a1a<la016053Tg/la016053Tg> ZDB-PUB-180607-7
- vangl2 (VANGL planar cell polarity protein 2): (stereocilium bundle orientation posterior lateral line neuromast) vangl2<m209/m209> ZDB-PUB-180421-7
- lpar2b (lysophosphatidic acid receptor 2b): (has fewer parts of type hair cell) s356tTg + MO2-lpar2b ZDB-PUB-180227-6
- eif3ha (eukaryotic translation initiation factor 3, subunit H, a): (decreased amount) AB/TU + MO3-eif3ha ZDB-PUB-100601-7
- ntrk2b (neurotrophic tyrosine kinase, receptor, type 2b): (has fewer parts of type neuromast hair cell) sqet33mi23AEt; sqet33mi60AEt + MO1-ntrk2b ZDB-PUB-150311-9; (decreased amount) sqet33mi23AEt; sqet33mi60AEt + MO1-ntrk2b ZDB-PUB-150311-9
- lrp5 (low density lipoprotein receptor-related protein 5): (decreased amount) s356tTg + MO5-lrp5 + MO6-lrp5 ZDB-PUB-170706-7
- f11r.1 (F11 receptor, tandem duplicate 1): (spatial pattern) zf106Tg + MO1-f11r.1 ZDB-PUB-101222-2
- tmem132e (transmembrane protein 132E): (stereocilium decreased length) TU + MO1-tmem132e ZDB-PUB-141022-7; (kinocilium decreased amount) TU + MO1-tmem132e ZDB-PUB-141022-7; (decreased functionality) TU + MO1-tmem132e ZDB-PUB-141022-7; 4 more
- stat3 (signal transducer and activator of transcription 3 (acute-phase response factor)): (decreased amount) WT + MO1-stat3 ZDB-PUB-120807-33
- sox10 (SRY-box transcription factor 10): (quality) sox10<m241> (AB) ZDB-PUB-060503-2
- emx2 (empty spiracles homeobox 2): (synapse assembly decreased occurrence) emx2<idc5/idc5> ZDB-PUB-180421-7; (stereocilium bundle orientation posterior lateral line neuromast) emx2<idc5/idc5> ZDB-PUB-180421-7; (neuromast hair cell absent) emx2<idc5/idc5> ZDB-PUB-170308-6
- adarb1a (adenosine deaminase RNA specific B1a): (decreased amount) WT + MO1-adarb1a + MO4-tp53 ZDB-PUB-140514-8; (decreased amount) WT + MO1-adarb1a ZDB-PUB-140514-8
- rltgr (RAMP-like triterpene glycoside receptor): (decreased amount) AB/TU + MO1-rltgr ZDB-PUB-171019-6; (decreased amount) AB/TU + MO2-rltgr ZDB-PUB-171019-6
- epcam (epithelial cell adhesion molecule): (decreased amount) WT + MO2-epcam ZDB-PUB-060323-33; (decreased amount) WT + MO1-epcam ZDB-PUB-060323-33
- cdh2 (cadherin 2, type 1, N-cadherin (neuronal)): (far from posterior lateral line neuromast) zf106Tg + MO1-cdh2 ZDB-PUB-150122-10; (decreased amount) zf106Tg + MO1-cdh2 ZDB-PUB-150122-10
- unm_t30136: (absent) unm_t30136<t30136> (TU) ZDB-PUB-060606-1
- erbb3b (erb-b2 receptor tyrosine kinase 3b): (increased amount) erbb3b<t20458/t20458>; zf15Tg (AB) ZDB-PUB-100706-1
- ak2 (adenylate kinase 2): (decreased amount) ak2<hg16/hg16> ZDB-PUB-191116-6; (decreased amount) ak2<hg14/hg14> ZDB-PUB-191116-6; (absent) ak2<hg15/hg15>; zf106Tg ZDB-PUB-191116-6; 5 more
- rpa1 (replication protein A1): (has fewer parts of type neuromast hair cell) rpa1<la010246Tg/la010246Tg> ZDB-PUB-180607-7
- fgfr1a (fibroblast growth factor receptor 1a): (decreased amount) fgfr1a<t2227/t2227> ZDB-PUB-180821-3
- atp2b1a (ATPase plasma membrane Ca2+ transporting 1a): (neuromast hair cell decreased amount) WT + MO1-atp2b1a ZDB-PUB-090217-47; (has fewer parts of type neuromast hair cell) sqet4Et + MO2-atp2b1a ZDB-PUB-101122-20
- taf5 (TAF5 RNA polymerase II, TATA box binding protein (TBP)-associated factor): (has fewer parts of type neuromast hair cell) taf5<hg102/hg102> ZDB-PUB-180607-7
- cldn3c (claudin 3c): (hair cell decreased amount) s356tTg + MO4-cldn3c (AB) ZDB-PUB-210529-6; (decreased amount) s356tTg + MO4-cldn3c (AB) ZDB-PUB-210529-6; (decreased amount) cldn3c<zf3542/zf3542>; s356tTg (AB) ZDB-PUB-210529-6; 1 more

Further genes annotated to more specific terms (3):
- gpc4 (glypican 4)
- scrib (scribble planar cell polarity protein)
- wnt11 (wingless-type MMTV integration site family, member 11)
